Gene set: synaptic transmission, GABAergic (GO:0051932)
Species: Caenorhabditis elegans
Database: WormEnrichr library GO Biological Process GeneRIF
Set type: genes linked to the term through PubMed papers that mention both

Genes (14):
- acr-12 (AcetylCholine Receptor)
- acr-2 (Acetylcholine receptor subunit beta-type acr-2)
- casy-1 (Calsyntenin C-terminal domain-containing protein;Secreted calsyntenin-1)
- eel-1 (HECT-type E3 ubiquitin transferase)
- exc-7 (RRM domain-containing protein)
- gtl-2 (LSDAT_euk domain-containing protein)
- lis-1 (Lissencephaly-1 homolog)
- mir-51 (ncRNA)
- rab-5 (small monomeric GTPase)
- rabx-5 (Rab5 GDP/GTP exchange factor)
- snf-11 (Transporter)
- sng-1 (Synaptogyrin homolog 1)
- unc-122 (Olfactomedin-like domain-containing protein)
- unc-75 (RRM domain-containing protein)
